# Nucleus of the optic tract

Organism: Mus musculus (genes given as human orthologs)
Source: Harmonizome dataset Allen Brain Atlas Adult Mouse Brain Tissue Gene Expression Profiles
Set type: tissue
Association: gene-tissue associations by differential expression of gene across tissues
Measurement: gene expression by in situ hybridization

High expression (661):
RPL17, CXXC1, SLITRK3, SREK1, DLST, TANC1, ZFTA, CTSA, WIPI1, FCRL1, ZCCHC7, CHCHD3, ELMO2, CARMIL1, PIAS2, ELP1, DBNDD2, FBXO25, MIB2, TBC1D22A, SF3A3, TNF, VPS45, RNF141, NARF,
RASL10A, RAB28, CCDC12, MVP, HAGH, MBD3, SPO11, SIN3B, HEBP1, BBS10, ZBTB17, RSL1D1, GANAB, ST18, KLF13, SENP3, MED17, PPRC1, CNNM1, CCAR1, RPRD1A, NSUN7, RNASE11, SYS1, CCDC169-SOHLH2,
PSMC3, PPP4R2, NDUFS4, C6orf62, PDE4DIP, DGKA, IFT20, PIP4K2C, MTCH1, CLP1, LYST, FYCO1, UBXN1, DIMT1, ZBTB10, MRPL3, ZFPM2, EHD1, SMARCA5, EZH1, NSF, PDS5A, TRPC6, SAFB2, KIAA0232,
PCMTD2, NPRL3, IL1RAP, CYP7B1, SEC23IP, SLC4A7, BZW1, SEC24D, MPHOSPH10, DUSP7, NXT2, RRP15, TMOD2, UNC5A, PHIP, DCAF13, RCC2, RPL18A, NTNG2, PLCG1, ZNF512B, KRT5, ZMAT2, TDO2, SERPINI2,
KCNJ11, PROX1, MFN2, CDC23, UBE2D1, VPS35, SYCP1, DDX41, REEP2, PJA2, DNM1, ZNF226, SHE, CIITA, CERS6, ZSWIM8, ATL2, SEC11A, KDM4C, MORN2, KLHL9, RFX6, SGSM2, GLIS3, PRDM5,
FAF2, NOL4L, RNF19A, TAB2, SHISA7, KCNJ3, ONECUT1, TRIT1, TTC4, DSP, RPS2, ZNF566, DUSP4, CNOT3, RANBP6, LTAP1, NOB1, DIP2C, NUDT13, SLIT3, LZTR1, LAPTM5, GPN1, PLOD2, GGT7,
DCPS, PCGF6, GNAQ, ADRA2B, TBC1D20, CTTNBP2NL, HTR4, MED13, UBALD1, CRLF1, UBQLNL, GCDH, FABP4, KLHL32, CRACR2A, DDX28, RAP2B, TRAPPC14, SBF1, FAM114A2, CRY1, CDC40, CCDC51, VPS13C, WIPF2,
GPC4, SERINC4, SPON1, SRSF10, UBE2E2, IPPK, MARK2, NOP58, P4HB, TAF1A, YTHDC1, MECP2, SNTB2, ACOT13, MCOLN1, NAA40, BMS1, BCL7A, BPTF, INVS, PRDM2, MECOM, ARSJ, BLOC1S6, SNX15,
ANKH, RRAS2, TYW5, SP1, NOP53, HEY1, GNG10, PSMA1, API5, EMSY, ISLR2, MNT, TOMM6, BABAM2, NUP214, MPI, EPHA7, NCK1, PCCB, PAX3, KRT81, CSF2RA, MCM6, B9D2, ERCC6L2,
SLC7A14, LDAH, LCT, STXBP6, SKIC8, SARS2, TBC1D21, SUMO2, TDRD5, LMX1A, RTF2, GTF2F1, SND1, ZNF106, THNSL2, INAVA, TAOK1, ABI1, LINGO2, RASAL2, LRRTM4, SMARCAD1, NDUFS3, SH3GL1, RBM15,
ZC3HAV1, TCF12, WDFY1, DAPK1, CLVS2, INTS6, TCP11L2, NCOA3, CHORDC1, OR10P1, SALL4, ZKSCAN1, LRP6, C19orf18, MMD2, YWHAE, TNFRSF25, STON1, HSPA2, NT5C1A, TRIM11, TRRAP, VCF1, MTMR1, INSIG2,
SHPRH, RAPGEF5, DRD5, NET1, FAM217B, PPP2R2C, FAABTP, RAB40B, GPD2, SLC29A4, MRPS9, GTPBP1, PITX1, OR7C2, PCDHB8, RNF4, THAP11, CMTM2, NTF3, MED16, SRRT, SIPA1L3, LRP1B, MTMR3, H2BW2,
PNKP, KMT2E, MFSD1, SPG21, RNF122, FNIP2, SLC66A2, INTS14, UBQLN2, ADGB, SYT14, WDR77, TIAL1, KIAA1191, ODAM, ZC3H3, MAPK8IP3, KCTD6, DHX32, SPTBN1, PPP1R11, YWHAG, MGAT3, TMEM266, NDUFAF4,
PDZD11, CTDSPL2, UBP1, CXCL6, TMEM243, ANXA10, IQGAP2, WDR12, PLCL1, RNF169, ANAPC16, FHIP1A, HNRNPK, ITGA7, SLC25A42, WDR26, NIPSNAP1, BCL11B, ATXN7L2, RPTOR, TTC13, KPNA4, GID4, DVL1, POLG,
ARCN1, MLYCD, KLHL22, PPFIA2, TDP1, CCDC47, MIB1, UBE2Z, RNF114, SESTD1, SSRP1, LY6D, EYA4, ARHGAP12, SPOCK3, HDGFL2, SMARCD2, NELL1, SLC25A34, MEIOC, UTP11, SYT7, FBXO21, ZCCHC24, FSIP1,
INPP5B, PGM2L1, DGKI, PELP1, FUCA1, GALNT17, MFAP4, EHMT1, SLC25A16, MTDH, UNC79, TMEM74, SPINK8, CRAMP1, MICAL2, SLC16A7, SNRPA1, RPL15, USP13, SMOC2, NBEA, COPZ1, ZNF280D, MAP2K4, SPATA25,
DNAJC14, SNRNP40, EMG1, CCDC85A, CYTH1, CNKSR2, PKIA, NINL, RHBDL1, PDE3A, KMT2C, USP4, PLCB2, ARK2N, ZNF189, DOT1L, ABCA12, ZBTB20, PPP1R26, ZMYM2, TMEM200A, STX6, TRIM17, DUSP11, HECTD4,
SLC38A5, AKAP8, UPK3B, ZNF436, GFRA4, CYS1, ABCC4, THG1L, NUCKS1, TOR2A, DSG4, CDK7, SLC25A51, SNAP23, XRN2, PABPC5, DCAKD, FYN, PLBD2, CBFB, MICOS13, FNDC3A, SORBS1, STX5, DHX33,
WDR91, OR14J1, OR52J3, WAC, ZNF235, ABCE1, CADM2, ZFP1, TNPO2, CCR10, SUZ12, CNPPD1, RALGAPA2, MAU2, MAF1, MAP7D3, PPP4R3B, MAS1, STRN4, NFIA, ZSWIM4, DHRS7B, TAFA2, SYT5, FAM135B,
RHCG, LTBP4, TASOR, PJA1, TLCD2, MRPL1, DCTN4, INF2, C1QL2, TOLLIP, CD2, YWHAB, RPL10, GLRX2, MTMR12, RLF, CTSF, PLEKHA2, C9orf43, CCNL1, CCBE1, SLC12A6, RFX2, CACNG8, CDH9,
RIPOR1, TTYH3, GGA1, ST6GALNAC3, CCDC28B, RAMP1, SAXO5, CUL3, TRIM32, DNAL4, GRAMD2B, IGFALS, SPTAN1, TBX22, IRAK1BP1, WDR64, YBEY, PFAS, MINDY3, ADAMTSL1, GPHA2, ZNF799, RBM12B, BAG4, PRMT6,
GPR161, CNOT8, LGALSL, LRRD1, ZNF608, GPBP1, SLC39A6, TOE1, TSNAX, SUSD4, TNRC6C, B4GALT4, CLIP2, TAF2, TIMMDC1, UCP1, COQ8A, DLG4, TOGARAM1, SAR1A, TRIM40, EDEM2, SPATA2, RAP1GAP2, CCR2,
ITGAM, BLOC1S4, CNOT6, RETSAT, C1orf50, TOB2, MEGF9, INTS12, MYNN, VGLL2, SPRY4, LRP2, ZNF717, VGLL1, C12orf57, MIA, PLA2G1B, NUP93, COMMD1, DHX40, RNF220, PPP1R16B, PPP2R3A, CLIC3, GYPC,
RPL23, SMARCD1, MSL2, PCDHGA8, SYNPR, HNRNPM, MAD2L1, MRPL30, ZNF383, INHBE, ATXN1, LMNB2, PSPC1, TNFAIP6, PRNP, CBFA2T3, MRC1, ARPC2, RBM28, RPL27A, MAPK3, SEPTIN12, ATP6V1F, GRINA, PLEKHG5,
STX2, ADAMTS17, WRNIP1, SFSWAP, ARID4B, LRFN5, VWF, RTL1, IQGAP3, MMP28, NR3C2, POLG2, NOC4L, MYCBP, PTK6, FBXW11, TANC2, PFN3, GPR160, MLLT3, UGGT2, SERPINF2, DSG3, OLFM4, DAB1,
OR4C3, PTCHD4, FBH1, TMEM174, POLR2A, ZNF592, CRTC1, ACTG1, ITM2B, EXOC3, MFSD8, SLC6A13, FBXO24, SOX14, MAK16, NPR2, STBD1, FLCN, PIK3R2, ZNF205, TSC2, ZC3H11A, UBALD2, SH3BP5, C2CD5,
CNNM4, MAP6D1, MARCHF11, TNIK, LRCOL1, FARS2, PPIF, RBL2, CDK12, H2BC17, SLC7A11

Low expression (377):
AP3S2, GABRA6, ACACB, CCDC54, SOX6, CFAP68, ACADSB, GNPDA2, IMPA2, NCAPG, TRMT10A, MSGN1, SLC45A2, AOX1, ZFP69, ARL11, OSGIN1, HEATR6, CENPH, ELOC, CCN4, HMOX1, CCR9, ITGB3, CIMAP1A,
TMEM232, B3GNT7, TREM1, ATP1A1, SF3A1, GCNT1, FRG1, ZNF618, CASK, SNRPD2, CCDC78, FGF19, CDC34, SHH, DND1, TMEM240, SH3BP5L, TAP2, WEE2, SYNC, VPREB3, MS4A6A, FGL1, MTHFD1L, PLCE1,
ODF2L, ALPK2, UBE2F, ETNK2, CREB3L3, PLET1, NME8, CTLA4, BAHCC1, BTN1A1, OR11L1, TSSK3, ALKBH1, CFAP20, INSL6, LRRC14, RNASEH2C, FANCG, CNR2, SLC51A, ACE, CBLC, RASSF7, RUSC2, MYBPC2,
DPEP2, EPM2A, CLCN6, ACADS, SMC1B, ZNF446, PCDHA6, CCDC83, CEP70, GASK1A, TENT5D, GPRIN2, MARCHF3, TM6SF1, MAP3K11, SSR4, CYP39A1, NAA16, L3HYPDH, ALDH1L2, TXN, KPLCE, TAS2R46, TIMP1, NELFE,
NDP, PNMA3, ACSM5, RFXANK, EPO, OSBPL1A, BACE2, EIF2B4, CDYL2, PEX5, UBL5, BCAT2, OS9, DLX1, NEGR1, MRPS12, FOXA3, HIP1, ETV6, SUPT6H, LY6G5C, NKPD1, FBXO16, C12orf60, LDOC1,
CASKIN1, ENOX2, CHST10, ANKK1, ERICH1, PSTPIP1, POLR3C, GK5, TUBGCP4, ATP6V1C1, PLBD1, SMPD1, INHBC, TP53RK, NIPBL, CPAP, SLC5A7, BID, POU2AF3, SP7, GLMP, PRG3, COL4A4, EPB42, FDFT1,
BTK, COA4, REX1BD, PKD2L2, SNX8, SLC33A1, DMP1, DDX6, IPO13, ZBTB24, RC3H1, PCYT1B, C14orf180, DPEP3, EIF4EBP3, CPXCR1, CDX2, SRBD1, CLDN9, LILRB3, PLAAT1, CRP, MRPL46, CFAP58, PPP1R16A,
FADS3, LIG1, CRACR2B, ZNF623, GNMT, PIGV, NUAK1, D2HGDH, L2HGDH, CFAP298, FGF6, CCKBR, MORC4, CCNE1, ADAM19, ZBP1, CALML5, TERF1, RAB2B, LGALS3, MCRS1, MACROD2, TUT1, HSD17B14, RAB22A,
FEZF1, TMPRSS11D, DOCK8, PRDX4, SPRR1A, KGD4, DIO3, DSC3, CNOT1, PTH2R, UBE2A, ARL4A, ASF1A, DEPP1, GSPT2, CFAP263, PAICS, COL7A1, SRXN1, ARHGDIG, KRT7, ZBTB21, MRPL32, TMLHE, JAML,
ZC3H12C, TIMM22, MTAP, ADAM32, ZNF688, IL7, HOXB1, IFIT1, CXCL16, NBEAL2, TADA2A, ROPN1L, ST6GALNAC4, CLDN1, ITGAD, SPRYD4, TMEM97, PAFAH2, NTN3, CD320, FBXO17, BTLA, MORN3, RABL2A, COL24A1,
VPS72, NTSR1, PANX1, KIAA0513, CLIC5, STOM, FBN2, IAPP, SLC2A8, C17orf67, GSTA3, FASLG, SLC44A4, PAX9, TFE3, GSR, MED22, FBLN7, CLDN6, GBP7, DRC10, DNAAF6, ABCB4, GSDMA, HYAL3,
KHDRBS3, ZNF35, NMB, MUC13, AGRP, CHTF18, ZNF473, EEF1D, SFXN3, TNS4, RHEBL1, CFAP157, C4orf17, SERPINA5, RGMB, LPAR5, NUDT16, ADM, VTA1, SMG1, FAM124A, CRH, SCN4A, ARF1, PRKAB1,
RTL5, RGSL1, SLC27A2, NIBAN1, LRIT2, TEX22, YAP1, ANKS4B, GARIN2, ATG12, MYH4, FZD4, TTLL3, SELENOT, TAS2R7, NDUFAF1, AKAP6, ACOT8, MNMIP1, MYCT1, PAG1, ARMC12, APOA2, TMEM192, BEND3,
DNAAF2, B3GNT4, RIPPLY3, CDCA7, CEP41, HSF2, SLC5A1, WNT4, IMPG2, MDC1, PTPN18, NFIL3, STAT2, CYB5B, CNGA1, CD19, ERMAP, SYPL2, LIAS, ARL5A, NFE2, HPGDS, MTHFR, DPAGT1, IFT70A,
NDST2, KCNV1, KCNJ12, ACACA, GREB1L, TLR6, TTLL12, SGSM1, POLD2, ABHD8, KIF23, RIMS2, INO80C, SFTPC, TEX12, SLC9A3, MYBPC3, S100A5, CDCP2, DPH6, DPH2, ANGPT1, EPX, LRMDA, SRGAP2,
CMIP, SIRT4
